# spermine synthase activity

Organism: Schizosaccharomyces pombe
Source: Gene Ontology annotations
Aspect: molecular function
Evidence codes: ISO sequence orthology

Catalysis of the reaction: S-adenosylmethioninamine + spermidine = 5'-methylthioadenosine + spermine.

Genes annotated directly (1):
- srm1 (spermidine synthase): enables, ISO

Identifier: GO:0016768
Parent terms: is a transferase activity, transferring alkyl or aryl (other than methyl) groups
